Organism: Arabidopsis thaliana
Source: Gene Ontology annotations
Aspect: biological process
Evidence codes: IMP mutant phenotype; TAS traceable author statement

Genes annotated directly (9):
- AT1G44830 (Integrase-type DNA-binding superfamily protein): acts upstream of or within, IMP PMID:27445230
- AT3G01310 (Phosphoglycerate mutase-like family protein): acts upstream of or within, IMP PMID:25901085 | involved in, IMP PMID:25901085
- AT3G14840 (Leucine-rich repeat transmembrane protein kinase): acts upstream of or within, IMP PMID:25036661
- COI1 (RNI-like superfamily protein): acts upstream of or within, TAS PMID:11418339; TAS PMID:9582125
- HD1 (histone deacetylase 1): acts upstream of or within, IMP PMID:15749761
- JAZ4 (jasmonate-zim-domain protein 4): acts upstream of or within, IMP PMID:31557372
- MPK4 (MAP kinase 4): acts upstream of or within, IMP PMID:16813576
- ORA59 (octadecanoid-responsive AP2/ERF 59): acts upstream of or within, IMP PMID:18467450
- PDF1.2 (plant defensin 1.2): acts upstream of or within, TAS PMID:8989885

Shown not to apply (1):
- RLM3 (disease resistance protein (TIR-NBS class)): involved in, IMP PMID:18397376

Further genes annotated to more specific terms (6):
- EIN2 (NRAMP metal ion transporter family protein)
- GLIP1 (GDSL lipase 1)
- SOT16 (sulfotransferase 16)
- CPR5 (CPR5 protein)
- ETR1 (Signal transduction histidine kinase, hybrid-type, ethylene sensor)
- PP2-A5 (phloem protein 2 A5)

GO term: jasmonic acid and ethylene-dependent systemic resistance
The jasmonic acid and ethylene (ethene) dependent process that confers broad spectrum systemic resistance to disease in response to wounding or a pathogen.
Identifier: GO:0009861
Synonyms: jasmonic acid and ethene-dependent systemic resistance; jasmonic acid/ethylene-dependent systemic resistance
Parent terms: is a response to wounding; is a defense response to symbiont
Child terms with annotated genes: jasmonic acid and ethylene-dependent systemic resistance, ethylene mediated signaling pathway (3); response to jasmonic acid stimulus involved in jasmonic acid and ethylene-dependent systemic resistance (4)
